Rohon-Beard neuron
Danio rerio, Alliance of Genome Resources curated wild-type expression

Primary sensory neurons with cell bodies located in the dorsal spinal cord, that innervate the integument of the trunk and tail at early larval stages. The cutaneous axons of Rohon-Beard neurons display a broad spectrum of peripheral axon branching patterns.  Most Rohon-Beard neurons undergo apoptosis by 5dpf.

Identifier: ZFA:0009150
Synonyms: RB neuron; Rohon-Beard cell; Rohon-Beard neurons
Parent terms: is a sensory neuron
Aspect: zebrafish anatomy

Genes expressed here (111):
- cadm2a (cell adhesion molecule 2a): (Hatching:Long-pec, RNA in situ) PMID:18095341
- kitb (KIT proto-oncogene, receptor tyrosine kinase b): (Segmentation:10-13 somites, RNA in situ) PMID:16096802; (Segmentation:20-25 somites, RNA in situ) PMID:16096802; 1 more
- tlx3a (T cell leukemia homeobox 3a): (Pharyngula:Prim-5, RNA in situ) PMID:25179866
- clstn2a (calsyntenin 2a): (Pharyngula:Prim-5, RNA in situ) PMID:25463516
- cacna1ab (calcium voltage-gated channel subunit alpha1 Ab): (Hatching:Long-pec, RNA in situ) PMID:22490555
- myf6 (myogenic factor 6): (Pharyngula:Prim-5, RNA in situ) PMID:18297736
- tfap2a (transcription factor AP-2 alpha): (Segmentation:5-9 somites, RNA in situ) PMID:17258188
- gpm6ab (glycoprotein M6Ab): (Pharyngula:Prim-5, RNA in situ) PMID:16289898; (Segmentation:14-19 somites, RNA in situ) PMID:16289898
- cacnb3a (calcium voltage-gated channel auxiliary subunit beta 3a): (Pharyngula:Prim-5, RNA in situ) PMID:19035348
- trpc4a (transient receptor potential cation channel, subfamily C, member 4a): (Larval:Protruding-mouth, RNA in situ) PMID:24038627; (Pharyngula:Prim-5, RNA in situ) PMID:24038627; 1 more
- bicd1a (BICD cargo adaptor 1a): (Pharyngula:Prim-5, RNA in situ) PMID:31541015
- mafba (MAF bZIP transcription factor Ba): (Segmentation:20-25 somites, RNA in situ) PMID:9425134
- fam53b (family with sequence similarity 53 member B): (Pharyngula:Prim-5, RNA in situ) PMID:24513284
- dlb (deltaB): (Segmentation:5-9 somites, RNA in situ) PMID:9425132
- irx4a (iroquois homeobox 4a): (Segmentation:20-25 somites, RNA in situ) PMID:16217788
- cers1 (ceramide synthase 1): (Segmentation:14-19 somites, RNA in situ) PMID:23203913; (Pharyngula:Prim-5, RNA in situ) PMID:23203913
- runx1 (RUNX family transcription factor 1): (Pharyngula:Prim-5, RNA in situ) PMID:19275935; (Pharyngula:Prim-5, RNA in situ) PMID:17567667; 7 more
- tppp2 (tubulin polymerization-promoting protein family member 2): (Pharyngula:Prim-5, RNA in situ) PMID:24513284
- mmp25b (matrix metallopeptidase 25b): (Pharyngula:Prim-25, RNA in situ) PMID:25074687; (Pharyngula:Prim-5, RNA in situ) PMID:25074687; 2 more
- tlx3b (T cell leukemia homeobox 3b): (Segmentation:5-9 somites, RNA in situ) PMID:10683174
- trpm7 (transient receptor potential cation channel, subfamily M, member 7): (Hatching:Long-pec, RNA in situ) PMID:21832193
- syn2a (synapsin IIa): (Larval:Protruding-mouth, RNA in situ) PMID:25239370
- mpz (myelin protein zero): (Pharyngula:Prim-15, RNA in situ) PMID:25255244
- trarg1a (trafficking regulator of GLUT4 (SLC2A4) 1a (gene/pseudogene)): (Pharyngula:Prim-5, RNA in situ) PMID:24513284
- pigk (phosphatidylinositol glycan anchor biosynthesis, class K): (Hatching:Long-pec, RNA in situ) PMID:38902431
- maptb (microtubule-associated protein tau b): (Pharyngula:Prim-5, RNA in situ) PMID:19584432
- ntrk2a (neurotrophic tyrosine kinase, receptor, type 2a): (Pharyngula:Prim-5, RNA in situ) PMID:28708822; (Pharyngula:Prim-5, RNA in situ) PMID:29322524; 3 more
- clstn1 (calsyntenin 1): (Pharyngula:Prim-5, RNA in situ) PMID:25009257
- p2rx2 (purinergic receptor P2X, ligand-gated ion channel, 2): (Hatching:Pec-fin, RNA in situ) PMID:17868657; (Pharyngula:Prim-15, RNA in situ) PMID:17868657
- cntn1a (contactin 1a): (Larval:Day 5, RNA in situ) PMID:15691716; (Pharyngula:Prim-15, RNA in situ) PMID:15691716; 1 more
- dpysl4 (dihydropyrimidinase like 4): (Segmentation:14-19 somites, RNA in situ) PMID:15922676
- cxcr4b (C-X-C motif chemokine receptor 4b): (Segmentation:5-9 somites, RNA in situ) PMID:11731248; (Pharyngula:Prim-15, RNA in situ) PMID:11731248; 2 more
- scn8aa (sodium channel, voltage gated, type VIII, alpha subunit a): (Larval:Protruding-mouth, RNA in situ) PMID:11410161; (Larval:Protruding-mouth, RNA in situ) PMID:18729213; 10 more
- scn1ba (sodium channel, voltage-gated, type I, beta a): (Hatching:Long-pec, RNA in situ) PMID:17623064; (Pharyngula:Prim-5, RNA in situ) PMID:17623064
- fgf13a (fibroblast growth factor 13a): (Larval:Protruding-mouth, RNA in situ) PMID:27593944; (Pharyngula:Prim-5, RNA in situ) PMID:34397384
- pafah1b1a (platelet-activating factor acetylhydrolase 1b, regulatory subunit 1a): (Pharyngula:Prim-5, RNA in situ) PMID:19822223
- ptprfb (protein tyrosine phosphatase receptor type Fb): (Pharyngula:Prim-5, RNA in situ) PMID:22326027
- p2rx3b (purinergic receptor P2X, ligand-gated ion channel, 3b): (Hatching:Pec-fin, RNA in situ) PMID:17868657; (Pharyngula:Prim-15, RNA in situ) PMID:17868657
- insm1a (INSM transcriptional repressor 1a): (Segmentation:1-4 somites, RNA in situ) PMID:16487754
- runx3 (RUNX family transcription factor 3): (Larval:Protruding-mouth, RNA in situ) PMID:28708822; (Larval:Day 5, RNA in situ) PMID:28708822; 7 more
- etv4 (ETS variant transcription factor 4): (Segmentation:26+ somites, RNA in situ) PMID:9671318; (Segmentation:20-25 somites, RNA in situ) PMID:9671318; 3 more
- isl2b (ISL LIM homeobox 2b): (Pharyngula:Prim-5, RNA in situ) PMID:20836130
- tlx2 (T cell leukemia homeobox 2): (Segmentation:1-4 somites, RNA in situ) PMID:15716337; (Segmentation:1-4 somites, RNA in situ) PMID:15581883; 1 more
- cartl (cocaine- and amphetamine-regulated transcript-like): (Segmentation:20-25 somites, RNA in situ) PMID:30125742; (Larval:Protruding-mouth, RNA in situ) PMID:30125742; 4 more
- ntrk1 (neurotrophic tyrosine kinase, receptor, type 1): (Pharyngula:Prim-5, RNA in situ) PMID:29322524; (Pharyngula:Prim-5, RNA in situ) PMID:28708822; 1 more
- syn3 (synapsin III): (Pharyngula:Prim-15, RNA in situ) PMID:25239370
- cacnb3b (calcium voltage-gated channel auxiliary subunit beta 3b): (Pharyngula:Prim-5, RNA in situ) PMID:19035348
- prdm1a (PR domain containing 1a, with ZNF domain): (Segmentation:5-9 somites, RNA in situ) PMID:15680355
- scrt2 (scratch family zinc finger 2): (Segmentation:5-9 somites, RNA in situ) PMID:21252910; (Pharyngula:Prim-5, RNA in situ) PMID:23516276; 1 more
- alcamb (activated leukocyte cell adhesion molecule b): (Pharyngula:Prim-5, RNA in situ) PMID:16750657; (Segmentation:20-25 somites, RNA in situ) PMID:16750657; 1 more
- neurod1 (neuronal differentiation 1): (Segmentation:5-9 somites, RNA in situ) PMID:9733104; (Segmentation:1-4 somites, RNA in situ) PMID:9409673
- ngfra (nerve growth factor receptor a (TNFR superfamily, member 16)): (Hatching:Long-pec, RNA in situ) PMID:19041397
- p2rx8 (purinergic receptor P2X, ligand-gated ion channel, 8): (Pharyngula:Prim-15, RNA in situ) PMID:17868657; (Hatching:Pec-fin, RNA in situ) PMID:17868657
- ptprdb (protein tyrosine phosphatase receptor type Db): (Pharyngula:Prim-5, RNA in situ) PMID:22326027
- nol4lb (nucleolar protein 4-like b): (Pharyngula:Prim-5, RNA in situ) PMID:26934290
- dla (deltaA): (Segmentation:5-9 somites, RNA in situ) PMID:9425132; (Segmentation:1-4 somites, RNA in situ) PMID:9425133
- tmem59l (transmembrane protein 59-like): (Pharyngula:Prim-5, RNA in situ) PMID:24513284
- stmn2a (stathmin 2a): (Pharyngula:Prim-5, RNA in situ) PMID:20621975
- dld (deltaD): (Segmentation:5-9 somites, RNA in situ) PMID:9425132
- plcb3 (phospholipase C, beta 3 (phosphatidylinositol-specific)): (Pharyngula:Prim-5, RNA in situ) PMID:17239364
- cckb (cholecystokinin b): (Pharyngula:Prim-5, RNA in situ); (Segmentation:20-25 somites, RNA in situ)
- neurog1 (neurogenin 1): (Segmentation:1-4 somites, RNA in situ) PMID:18058915; (Segmentation:1-4 somites, RNA in situ) PMID:15581883
- piezo2b (piezo-type mechanosensitive ion channel component 2b): (Larval:Protruding-mouth, RNA in situ) PMID:28708822; (Pharyngula:Prim-5, RNA in situ) PMID:24155313; 1 more
- htr2cl1 (5-hydroxytryptamine (serotonin) receptor 2C, G protein-coupled-like 1): (Hatching:Long-pec, RNA in situ) PMID:22521866
- lrrk2 (leucine-rich repeat kinase 2): (Hatching:Long-pec, immunohistochemistry) PMID:27265751
- insm1b (INSM transcriptional repressor 1b): (Segmentation:1-4 somites, RNA in situ) PMID:16487754; (Pharyngula:Prim-5, RNA in situ) PMID:16487754
- p2rx3a (purinergic receptor P2X, ligand-gated ion channel, 3a): (Hatching:Long-pec, RNA in situ) PMID:25255244; (Hatching:Pec-fin, RNA in situ) PMID:17868657; 2 more
- cadm3 (cell adhesion molecule 3): (Hatching:Long-pec, immunohistochemistry) PMID:21456004; (Hatching:Long-pec, RNA in situ) PMID:18095341; 1 more
- cbfb (core-binding factor subunit beta): (Pharyngula:Prim-5, RNA in situ) PMID:28708822; (Larval:Day 5, RNA in situ) PMID:28708822; 4 more
- klc4 (kinesin light chain 4): (Hatching:Long-pec, RNA in situ) PMID:36222498; (Pharyngula:Prim-5, RNA in situ) PMID:36222498
- scn1laa (sodium channel, voltage-gated, type I-like, alpha): (Hatching:Long-pec, RNA in situ) PMID:16615064; (Pharyngula:Prim-5, RNA in situ) PMID:16615064
- dpysl3 (dihydropyrimidinase like 3): (Pharyngula:Prim-5, RNA in situ) PMID:23929741; (Pharyngula:Prim-5, RNA in situ) PMID:15922676; 2 more
- prnprs3 (prion protein, related sequence 3): (Pharyngula:Prim-15, RNA in situ) PMID:19278297
- cntn2 (contactin 2): (Segmentation:20-25 somites, immunohistochemistry) PMID:16280593; (Pharyngula:Prim-5, immunohistochemistry) PMID:16280593
- isl2a (ISL LIM homeobox 2a): (Segmentation:20-25 somites, RNA in situ) PMID:21108318; (Segmentation:20-25 somites, RNA in situ) PMID:12167410; 27 more
- pnx (posterior neuron-specific homeobox): (Segmentation:1-4 somites, RNA in situ) PMID:12642490
- pitx2 (paired-like homeodomain 2): (Segmentation:26+ somites, RNA in situ) PMID:23499657; (Segmentation:20-25 somites, RNA in situ) PMID:17267448; 5 more
- ptprfa (protein tyrosine phosphatase receptor type Fa): (Segmentation:20-25 somites, RNA in situ) PMID:22326027; (Pharyngula:Prim-5, RNA in situ) PMID:22326027
- dlx3b (distal-less homeobox 3b): (Segmentation:1-4 somites, RNA in situ) PMID:15731351
- tmem163a (transmembrane protein 163a): (Pharyngula:Prim-5, RNA in situ) PMID:35455965
- stmn2b (stathmin 2b): (Pharyngula:Prim-5, RNA in situ) PMID:20621975
- kcng4a (potassium voltage-gated channel modifier subfamily G member 4a): (Pharyngula:Prim-15, RNA in situ) PMID:27729411
- flot2a (flotillin 2a): (Segmentation:14-19 somites, RNA in situ) PMID:15690489; (Pharyngula:Prim-5, RNA in situ) PMID:15690489; 3 more
- elavl3 (ELAV like RNA binding protein 3): (Pharyngula:Prim-5, RNA in situ) PMID:23516276; (Segmentation:1-4 somites, RNA in situ) PMID:15581883; 9 more
- inafm2 (InaF motif containing 2): (Pharyngula:Prim-15, RNA in situ) PMID:41650465; (Pharyngula:Prim-25, RNA in situ) PMID:41650465; 1 more
- entpd3 (ectonucleoside triphosphate diphosphohydrolase 3): (Pharyngula:Prim-15, RNA in situ) PMID:17868657
- ckbb (creatine kinase, brain b): (Pharyngula:Prim-5, RNA in situ) PMID:11731259; (Segmentation:14-19 somites, RNA in situ) PMID:11731259
- sb:cb979 (sb:cb979): (Pharyngula:Prim-25, RNA in situ); (Pharyngula:Prim-15, RNA in situ); 3 more
- drgx (dorsal root ganglia homeobox): (Larval:Protruding-mouth, RNA in situ) PMID:17045851; (Segmentation:10-13 somites, RNA in situ) PMID:17045851; 2 more
- pcdh18b (protocadherin 18b): (Pharyngula:Prim-5, RNA in situ) PMID:24371087
- isl1a (ISL LIM homeobox 1a): (Segmentation:26+ somites, RNA in situ) PMID:12126484; (Segmentation:1-4 somites, RNA in situ) PMID:15716337; 48 more
- trpv1 (transient receptor potential cation channel, subfamily V, member 1): (Larval:Protruding-mouth, RNA in situ) PMID:28708822; (Pharyngula:Prim-5, RNA in situ) PMID:28708822; 2 more
- dpysl2b (dihydropyrimidinase like 2b): (Pharyngula:Prim-5, RNA in situ) PMID:22898304; (Pharyngula:Prim-5, RNA in situ) PMID:23929741; 6 more
- mnx1 (motor neuron and pancreas homeobox 1): (Pharyngula:Prim-5, RNA in situ) PMID:23136389
- flot1a (flotillin 1a): (Segmentation:26+ somites, RNA in situ) PMID:15690489; (Segmentation:14-19 somites, RNA in situ) PMID:15690489; 3 more
- nrxn2a (neurexin 2a): (Pharyngula:Prim-5, RNA in situ) PMID:24218366
- ntrk3a (neurotrophic tyrosine kinase, receptor, type 3a): (Pharyngula:Prim-5, RNA in situ) PMID:21108318; (Pharyngula:Prim-5, RNA in situ) PMID:25179866; 5 more
- camkvb (CaM kinase like vesicle associated b): (Pharyngula:Prim-5, RNA in situ) PMID:16450396
- alcama (activated leukocyte cell adhesion molecule a): (Pharyngula:Prim-5, immunohistochemistry) PMID:16750657; (Pharyngula:Prim-5, RNA in situ) PMID:16750657; 1 more
- chrna2a (cholinergic receptor nicotinic alpha 2a subunit): (Segmentation:20-25 somites, immunohistochemistry) PMID:24738729; (Pharyngula:Prim-15, immunohistochemistry) PMID:24738729
- syn2b (synapsin IIb): (Pharyngula:Prim-15, RNA in situ) PMID:24218366; (Pharyngula:Prim-5, RNA in situ) PMID:25239370
- plxna4 (plexin A4): (Pharyngula:Prim-5, RNA in situ) PMID:21108318; (Pharyngula:Prim-5, RNA in situ) PMID:17699608
- chrna6 (cholinergic receptor, nicotinic, alpha 6): (Pharyngula:Prim-5, RNA in situ) PMID:19301390
- ssbp3a (single stranded DNA binding protein 3a): (Segmentation:14-19 somites, RNA in situ) PMID:21056553; (Pharyngula:Prim-5, RNA in situ) PMID:21056553; 2 more
- scn8ab (sodium channel, voltage gated, type VIII, alpha subunit b): (Pharyngula:Prim-5, RNA in situ) PMID:16615064
- wu:cegs2576: (Segmentation:20-25 somites, RNA in situ); (Pharyngula:Prim-5, RNA in situ)
- chrnb2bl: (Pharyngula:Prim-25, immunohistochemistry) PMID:18694773
- eml2 (EMAP like 2): (Pharyngula:Prim-25, RNA in situ); (Hatching:Long-pec, RNA in situ)
- olfm1b (olfactomedin 1b): (Pharyngula:Prim-5, RNA in situ) PMID:17681890
- trpa1b (transient receptor potential cation channel, subfamily A, member 1b): (Pharyngula:Prim-15, RNA in situ) PMID:18829968; (Pharyngula:Prim-5, RNA in situ) PMID:28708822; 3 more
- tbx2b (T-box transcription factor 2b): (Segmentation:20-25 somites, RNA in situ) PMID:10331981; (Segmentation:14-19 somites, RNA in situ) PMID:10331981; 3 more
